glycoprotein 3-alpha-L-fucosyltransferase activity
Drosophila melanogaster, Gene Ontology annotations

Catalysis of the reaction: N(4)-{N-acetyl-beta-D-glucosaminyl-(1->2)-alpha-D-mannosyl-(1->3)-[N-acetyl-beta-D-glucosaminyl-(1->2)-alpha-D-mannosyl-(1->6)]-beta-D-mannosyl-(1->4)-N-acetyl-beta-D-glucosaminyl-(1->4)-N-acetyl-beta-D-glucosaminyl}-L-asparagine + GDP-L-fucose = N(4)-{N-acetyl-beta-D-glucosaminyl-(1->2)-alpha-D-mannosyl-(1->3)-[N-acetyl-beta-D-glucosaminyl-(1->2)-alpha-D-mannosyl-(1->6)]-beta-D-mannosyl-(1->4)-N-acetyl-beta-D-glucosaminyl-(1->4)-[alpha-L-fucosyl-(1->3)]-N-acetyl-beta-D-glucosaminyl}-L-asparagine + GDP + H+.

Identifier: GO:0018392
Synonyms: GDP-L-fucose:asparagine-linked N-acetylglucosamine alpha(1,3)-fucosyltransferase activity
Parent terms: is a alpha-(1->3)-fucosyltransferase activity; is a catalytic activity, acting on a glycoprotein
Aspect: molecular function
Evidence codes: IDA direct assay; IEA electronic annotation

Genes annotated directly (1):
- FucTA (alpha1,3-fucosyltransferase A): enables, IDA PMID:11382750; IEA

Shown not to apply (2):
- FucTB (alpha1,3-fucosyltransferase B): enables, IDA PMID:11382750
- FucTC (alpha1,3-fucosyltransferase C): enables, IDA PMID:11382750
